Cell type: Stromal cell, Undefined, Peritoneal carcinomatosis
Species: Homo sapiens
Database: CellMarker 2.0
Cell Ontology: CL:0000499
Papers: YAP1 mediates gastric adenocarcinoma peritoneal metastases that are attenuated by YAP1 inhibition. Gut 2020 (PMID 32345613)
Tissue: Undefined
Condition: Peritoneal carcinomatosis

Marker genes (1):
- vimentin: experiment (PMID 32345613)
